Disease: Colitis, Microscopic
Species: Homo sapiens
Database: DisGeNET, all sources
UMLS: C0400821
Class: Disease or Syndrome

Score below 0.1, mostly text-mined (30):
TNF, IL6, ADRA2A, ATP12A, ATP4A, CD14, MS4A1, CLDN4, IL1A, IL1B, IL10, IL13, MMP9, PTEN, CCL2, SLC6A4, TJP1, CLDN5, CLDN2, MAGI1, MAGI2, ACAD8, IL37, IL22, QRSL1,
PARD3, IBD7, MAGI3, IBD27, LOC110806262
